Lattice retinal degeneration
Homo sapiens, Human Phenotype Ontology gene annotations

A pattern of white lines and dots in the far periphery of the retina.

Identifier: HP:0007992
Parent terms: is a Peripheral retinal degeneration

Genes with this phenotype in their diseases (6):
- COL9A1 (collagen type IX alpha 1 chain): Autosomal recessive Stickler syndrome (ORPHA:250984, occasional)
- COL2A1 (collagen type II alpha 1 chain): Kniest dysplasia (ORPHA:485, frequent); vitreoretinopathy with phalangeal epiphyseal dysplasia (OMIM:619248)
- P3H2 (prolyl 3-hydroxylase 2): myopia, high, with cataract and vitreoretinal degeneration (OMIM:614292, 3/13)
- LOXL3 (lysyl oxidase like 3): Autosomal recessive Stickler syndrome (ORPHA:250984, occasional)
- COL9A3 (collagen type IX alpha 3 chain): Autosomal recessive Stickler syndrome (ORPHA:250984, occasional)
- COL9A2 (collagen type IX alpha 2 chain): Autosomal recessive Stickler syndrome (ORPHA:250984, occasional)
